autosomal dominant intellectual developmental disorder 7
Homo sapiens, Rat Genome Database disease ontology annotations

An autosomal dominant intellectual developmental disorder that is characterized by intellectual disability including impaired speech development, autism spectrum disorder including anxious and/or stereotypic behavior problems, and microcephaly and that has material basis in an autosomal dominant mutation of the DYRK1A gene on chromosome 21q22.13.

Identifier: DOID:0070037
Synonyms: autosomal dominant mental retardation 7; autosomal dominant non-syndromic intellectual disability 7; DYRK1A-RELATED CONDITION; DYRK1A-RELATED DISORDER; DYRK1A-RELATED INTELLECTUAL DISABILITY SYNDROME; DYRK1A syndrome
Parent terms: is a autosomal dominant intellectual developmental disorder
Evidence codes: IAGP association of genotype and phenotype; ISS sequence or structural similarity

Genes annotated directly (1):
- DYRK1A (dual specificity tyrosine phosphorylation regulated kinase 1A): IAGP from ClinVar; IAGP from OMIM; IAGP from ClinVar PMID:16199547; 19 more
